PMC9539848-PATH-257-579-s008.xlsx-NCOA2 Vs NCOA2-ctrl-geneSymbol NCOA2
Homo sapiens, Enrichr library Rummagene transcription factors

Study: PMC9539848
Set type: gene sets mined from supplementary tables of open-access papers
Resource: https://rummagene.com/

Genes (75):
PRSS35, PLCL1, TNFSF10, TYRP1, WNT9B, KRTAP1-1, GPHA2, RIMS4, DHRS3, MCTP1, ITGAM, AMTN, MGP, COL9A2, GPC6, KRTAP1-4, RAB7B, DNAAF19, SHOC1, LMCD1, SULT1B1, BDKRB1, A2M, EPGN, SOST,
CAMSAP3, PLEKHS1, GJA5, DKK2, ZPLD1, TENM2, TNFRSF11B, ABCA1, NEFM, SRRM3, TMEM265, COLEC10, RIMS2, SYT15B, KRTAP1-5, CD7, LTF, SLC2A5, KRTAP1-3, SH3BGR, FBXO15, EGR2, RARRES1, BCL2A1, EFHD1,
FAM20C, RGS7BP, IGF2, SYNPO2L, TMOD1, PDGFB, RUBCNL, GFRA3, DES, FAM187A, HR, SEPTIN1, MELTF, CLSTN2, NPPB, PLAC8, KCNE4, GPRC5B, PCDH10, NCOA2, SULT1E1, PLN, SOWAHD, IL31RA, SYT15
